# cell cycle progression in S phase: delayed (methyl methanesulfonate)

Organism: Saccharomyces cerevisiae S288C
Source: Saccharomyces Genome Database phenotype annotations

Genes whose perturbation gives this phenotype (1):
- TOP3 (DNA topoisomerase 3): overexpression, classical genetics PMID:16899506

Parent terms: is a cell cycle progression in S phase: delayed
